Organism: Homo sapiens
Source: CellMarker 2.0
Tissue: Fetal kidney
Condition: normal

Marker genes (9):
- SRGN (serglycin): experiment (PMID 30093597)
- PF4 (platelet factor 4): experiment (PMID 30093597)
- PLEK (pleckstrin): experiment (PMID 30093597)
- PPBP (pro-platelet basic protein): experiment (PMID 30093597)
- FYB1 (FYN binding protein 1): reported as FYB; experiment (PMID 30093597)
- RAB27B (RAB27B, member RAS oncogene family): experiment (PMID 30093597)
- RASGRP2 (RAS guanyl releasing protein 2): experiment (PMID 30093597)
- CTSW (cathepsin W): experiment (PMID 30093597)
- ITGA2B (integrin subunit alpha 2b): experiment (PMID 30093597)

Cell type: Megakaryocyte, Fetal kidney
Cell Ontology: CL:0000556
Papers: Single-cell transcriptomes from human kidneys reveal the cellular identity of renal tumors. Science (New York, N.Y.) 2018 (PMID 30093597)
